Idiopathic bronchiectasis ORPHA:60033
Homo sapiens, Enrichr library Orphanet Augmented 2021

Set type: genes associated with a disease
Resource: http://www.orphadata.org/

Genes (101):
AGR2, AGR3, AP1M2, ATP2C2, B3GNT3, BICDL2, C1orf116, C1orf210, C6orf132, C9orf152, CAPN13, CAPN8, CBLC, CD164L2, CDC50B, CDH1, CEACAM5, CEACAM6, CEACAM7, CFTR, CGN, CLCA4, CLDN3, CLDN4, CLDN7,
CLDN8, CRB3, CWH43, CXCL17, DUOX2, EHF, ELF3, EPCAM, EPN3, ERBB3, ESRP1, ESRP2, EVPL, FAM3D, FUT2, FUT3, FXYD3, GGT6, GRB7, GRHL2, IL20RA, ILDR1, INAVA, IRF6, ITGB6,
KDF1, LAD1, MAB21L4, MAL2, MARVELD3, MUC4, MYH14, MYO5B, NECTIN4, OVOL1, OVOL2, PIGR, PLA2G4F, PLEKHG6, POF1B, PPL, PROM2, PRR15L, PRSS22, PRSS8, RAB25, RBBP8NL, S100A14, SACK1E, SACK1F,
SCEL, SCGB2A1, SCNN1A, SCNN1B, SCNN1G, SDR16C5, SERPINB5, SLC44A4, SLC52A3, SLC5A1, SLC6A14, SMIM22, SOWAHB, STAP2, TACSTD2, TFCP2L1, TMC4, TMEM125, TMEM184A, TMEM61, TMPRSS2, TMPRSS4, TRIM29, TSPAN1, VWA2,
WFDC2
